Organism: Homo sapiens
Source: GenCC gene-disease validity submissions

Genes (1):
- RET (ret proto-oncogene): definitive (autosomal dominant, ClinGen) PMID:7951212 PMID:8099202; supportive (autosomal dominant, Orphanet) PMID:20301434 PMID:20833330; definitive (autosomal dominant, G2P) PMID:10522989 PMID:11788682

Disease: multiple endocrine neoplasia type 2A
Identifier: MONDO:0008234
